positive regulation of transcription from RNA polymerase II promoter involved in norepinephrine biosynthetic process (GO:2000763)
Mus musculus, miEAA, GO Annotations indirect mature

microRNAs (2):
- mmu-miR-1a-3p
- mmu-miR-363-3p
